Transcription factor: Kat5 (K(lysine) acetyltransferase 5) (part 1 of 2)
Species: Mus musculus
Database: TFLink, small- and large-scale evidence

Targets (5217):
Itprip, Tmem63c, Sirt1, Zfp574, Ttc14, Ints3, Agtrap, Large2, Fam187b, Creb3, Klf11, Usp4, Acap3, Lrrc46, Rgp1, Btbd8, Zfp410, Dhrs13, Trit1, Strn3, Dlg1, Cenpk, Pusl1, Pot1a, Mphosph10,
Slc35f5, Dbi, Hsf5, Kifc5b, Ippk, Tomm22, Btbd10, Lag3, Gmpr2, Hexim2, Adprm, Higd2a, Ncoa4, Anapc13, Nsd2, Mgat1, Abr, Gcnt4, Mrps7, Ubr5, Dars1, Glb1, Znfx1, Dph6, Plekha8,
Serf1, Rbbp6, Gdpd5, Mbtps2, Ccdc51, Zfp114, Xbp1, Foxp4, Rbm17, Zc3h15, Exoc5, Tmem40, Eif3b, Hdhd3, Rbm42, Zbtb14, Slc25a11, Trip11, Rc3h2, Ppat, Gsdma2, Rpain, Ccdc17, Clasp1, Prpf19,
Cirbp, Ppp2r1b, Elp1, Mtch1, Pcgf1, Slc35g1, Ndufv2, Rara, Cdk10, Eeig1, Mtnd6, Rasd2, Yif1a, Oxnad1, Ndufs6, Ppil4, Il6st, Wdr7, Polr3b, Atp6v0b, Rccd1, Hmox1, Apeh, Mex3b, Gnpat,
Pex13, Mbtd1, Arap1, Capzb, Cdkn2aip, Mpp3, Nmt1, Syvn1, Ptk2, Hcfc1, Il3ra, Mrps18c, Ap4b1, Tmem138, Hpf1, Ecpas, Rpp40, Tfrc, Snupn, Cyp39a1, Trmt1, Nrf1, Vmp1, Rragb, Dync1li1,
Cks1b, Stmn1, Rpl36, Cmtm6, Napg, Thumpd1, Dctn4, Lsm12, Ythdf2, Immt, 2610008E11Rik, Aif1l, Mtor, Cdc37l1, Thnsl1, Slc2a4, Ap2m1, Zscan21, Topbp1, Tmem258, Agpat1, Uqcrq, Exog, Zfp963, Fam13c,
Med31, Cdk6, Ckap2, Lrif1, Myo10, Coro6, Hmmr, Ogfod2, Rsf1, Nolc1, Pltp, Zfp830, Ccnt2, Adam32, Fbxo21, Psma4, Sco2, Svop, Rplp0, Zfp346, Efcab9, Spg11, Mastl, Mrnip, Fam185a,
Hif1an, Rhbdd2, Zc3h6, Cryz, Akap8l, Slc9d1, Polb, Pcsk6, Magohb, Trmt9b, Pitrm1, Epb41l4b, Rfwd3, Slbp, Mpc1, Ttc5, Klhl15, Slk, Pgap2, Tada2a, Ppp1r3e, Dennd5b, Sde2, Rpl3, Zbtb41,
Rbpms, Mical1, Brca2, Csnk2a2, Ankhd1, P2rx4, Gys1, Crtac1, Nup54, Tm9sf3, Wdr36, Nxpe3, Tmem222, Dux, Aldh4a1, Brip1, Zfp280c, Ctns, Zfp384, Ndufb5, Isy1, Usp10, Purb, Klf4, H2aj,
Mgme1, Dusp18, Iqcb1, Hnrnph3, Hemk1, Pik3ip1, Snapc5, Enkur, Manf, Atxn7l3b, Blm, Ccm2, Ormdl2, Ssr4, Tmem234, Ppp1r12b, Bcl2l1, Trim39, Ift57, Mettl25, Slc27a3, Rps26, Rcbtb1, Zfp523, Fgfr1op2,
Yap1, Rbm48, Bend6, Morc2a, Ndufa10, Dtx3, Tinf2, Alg9, Nicn1, Ppil3, Sbds, Ift52, Naa16, Akap9, Cyb561a3, Cox10, Rbm4, Flcn, Zgpat, Fau, Rpe, Wnk1, Nipal2, Vmac, Lpar2,
Nrde2, Sik1, Lpin3, Neil1, Mettl1, Eif6, Inhca, Nras, Kmt5b, Ckap5, Dazap1, Fanci, Ndufc1, Tfg, B3gnt7, Vash2, Zcchc14, Als2, Kat6a, Hsph1, Ccnb1, Scn3b, Ccnh, Epc1, Cyp4f16,
Mak16, Mmab, Rab4b, Fn1, Pole2, Sp1, Maneal, Cadm4, Abcb6, Tnrc6c, Mrpl11, Mdfi, Thop1, Psme3ip1, Gm11042, Aco2, Lyrm1, Ywhaq, Ripk4, Ugp2, Ak4, Atl1, Eif4g3, Sgtb, Nmd3,
Rnf220, Nipsnap1, Fbxl6, H2ax, Wbp1, Phykpl, Zfp532, Mecr, Lsm10, Cdc6, Ubap2, Zfp36, Acly, Zfp365, Ndufb3, Dot1l, Snrnp200, Ccdc50, Cnnm2, Lipt1, Cct5, St8sia5, Ndufs3, Mier1, Mpz,
Sinhcaf, Phtf2, Ehd1, Tbc1d12, Ggct, Kbtbd12, Epm2aip1, Fhip1b, Sec24c, Picalm, Zfp157, Cbln1, Golga1, Bid, Mthfsd, Serbp1, Pfn4, Ppp3ca, Abcc5, Septin11, Fen1, Tsg101, Msantd3, Bcap29, Vcf1,
Rnf44, Cnppd1, Relt, Prkaa2, Gpt2, Rnf167, Spint1, Nav2, Dnajb4, Tmem39a, Fancd2, Spopl, Crtc2, Sulf2, Atp9b, Bod1, Patl2, Ccdc86, Scfd1, Sirt4, Ghitm, Mul1, Zranb2, Ifrd1, Fam229b,
Atf1, Msh2, Eif3k, Zrsr2, Fam117b, Cox18, Bmp8a, Arid1b, Rps25, Ctnna1, Uggt1, Mkrn2, Sart1, Pld3, Taf6, Naxd, Rnf8, Dpy19l3, Reps1, Ankrd45, Rin1, Ndufaf8, Slx4ip, Entrep3, D16Ertd472e,
Ssbp1, Bag2, Nr1h2, Lypla1, Grsf1, Nmnat1, Pigv, Blcap, Tsnax, Plscr3, Psmd1, Rcc1, Irf8, Pcbp1, Pym1, Dpm3, Synj1, Snrnp70, Arsg, Katnal1, Med25, Cgas, Fem1a, Kdm3a, Psmd13,
Chadl, Fbxo5, Rps14, Ahi1, Pip4k2b, Zfp639, Foxn3, Tmem260, Pus10, Cdc42se1, Sae1, Rnf170, Dnm2, Fiz1, Mex3c, Nagpa, Sirt2, Myh10, Apc, Map3k7, Apba1, Enoph1, Psat1, Col2a1, Unc5b,
Mthfd1l, Ube2b, Eef1akmt2, Rpl26, Gm27029, Gpd2, Fnip2, Dusp15, Bysl, Gm10699, Ddx1, Foxj3, Rhog, Hspa5, Myt1l, Eapp, Kbtbd6, Ube2f, Pmpca, Haus5, Gtf2ird1, Sft2d2, Trp53, Esyt1, Ube2z,
Gnptg, Extl2, Phf14, Aamp, Dis3, 1110004F10Rik, Kdelr2, Ptcd2, Btg2, Fryl, Morc3, Mgat4b, Dbt, Ndufv1, Kpna2, Rad18, Syngr4, Ptp4a1, Chchd2l2, Tial1, Atp6ap2, Trim46, Eya3, Cul4a, Psenen,
Vdac3, Cpsf1, Igsf10, Rock2, Fdxr, Polr1has, Slc25a38, Cog2, Csf2ra, Wdsub1, Gpbp1l1, Lrig2, Gck, Ccdc117, Stt3a, Map3k11, Gls, Ttll12, Otud4, Nt5c, Tpp1, Trps1, Esrp2, Ddah2, Tnrc6b,
Zfp58, Cnih4, Repin1, Npm1, Rars2, Rps17, Mcm7, Spaca9, Snapin, Il4i1, Ing3, Sccpdh, Nipa2, Dhx33, Abca3, Xpnpep3, Ndufs8, Tubgcp5, Amz2, Zzef1, Fam135a, Ap1g2, Mrpl19, Cipc, Vgf,
Pcid2, Fabp5, Htatsf1, Letmd1, Tmem240, Mfn2, Letm2, Dtwd1, Tprg1l, Fkbp2, Sh2d7, Med13, Ppp1r21, Pgp, Cdnf, Srsf6, Pcnp, Son, Atad2, Slc25a28, Tbl3, Gse1, Kntc1, Dph1, Smim17,
Rtel1, Gtpbp6, Otud6b, Lin9, Tmem170, Gas2, Lasp1, Mavs, Nrm, Zdhhc12, Timm50, Ccdc85b, Rfc2, Npl, Desi1, Rps10, Rnf166, Setd1a, Mpzl1, Mtnd5, Gfm1, Gsto1, Nox4, Slc25a22, Lmo2,
Mapre2, Anapc1, Pygo2, Hnrnpu, Wdr76, Cnst, Atrx, Cndp2, Tfip11, Vps26c, Nudcd2, Mrps21, Cd276, Snf8, Lyrm4, Rcl1, Cdc20, Nbn, Zscan26, Gh, Timm17a, Grwd1, Plcg1, Pcx, Wfs1,
Adck5, 4933430I17Rik, Gphr, Ccnd3, Dalrd3, Map3k10, Nt5dc1, Hnrnpul1, Nbeal1, Ubp1, Tmtc3, Rab5c, Samm50, Cox6a1, Zfp771, 1500011B03Rik, Mon1b, Gfus, Paip1, Fign, Glod4, Chtop, Cul3, Tut7, Zmynd11,
Golga5, Leng8, Slc4a8, Pecr, Ifitm7, Rnf7, Nmt2, Mcm3ap, Tor1aip2, Dph7, Cops2, Brat1, Nrbf2, Ssmem1, Efna5, Dvl2, Cabin1, Rai1, Gramd4, Cope, Ado, Fbxo27, Bin1, Cbx7, Rpl4,
Apex1, Otub1, Mrpl40, Tbrg1, Ccnl2, Lrpprc, Dynll1, Cdc14b, Nfatc2ip, Atp5f1a, Abce1, 4933428G20Rik, Btf3, Srgap2, Rfc5, Ezh2, Natd1, Gm28043, Eef1g, Ppp1r36dn, Fam227b, Slc66a1, Flii, Pfkfb1, Klf15,
Gatad2b, Tsc1, Gm10644, Abhd14b, Gng5, Fchsd2, Trmu, Galnt11, Phf23, Ap3s2, Gng12, Septin3, Wdr3, Cebpz, Ddx21, 4930524J08Rik, Gpr19, Nae1, Mrps11, Clcn7, Lin52, Cluh, Rpl27, Agl, Cln3,
H2az2, Zfp422, Prn, Pgap3, Armc9, Ndufaf7, Parl, Ptpn6, Bckdk, Pyroxd1, Nemp2, Ncbp3, Skic3, Septin9, Zc3h4, Pms1, Rexo4, Brd3, Ube2d3, Cops8, Actr6, Galnt10, Nkiras2, Lias, Map1b,
Gbf1, Yes1, Gpat4, Spmip7, Psmd5, Gtf3c5, Akap1, Mix23, Pik3ca, Elovl6, Mtmr4, Gars1, Thoc3, Nmnat2, Cop1, Rprd1b, Lzic, Sik3, Slc25a4, Kri1, Slc6a16, Tmem263, Hk2, Tmpo, Espl1,
Uqcr10, Top2a, Idh1, Gstt2, Stard9, Lats1, Hycc2, Arrb2, Vipas39, Traf4, Tssk6, Kpnb1, Slc7a1, Ints5, Ei24, Tecr, Rad51b, Rpl13, Isca2, Zdhhc17, Nol7, Mcrs1, Prok2, Pbx3, Tubg2,
Banp, Mrpl43, Gin1, Mrps5, Rasgef1b, Ppp1cc, Fam3c, Lrrc40, Clns1a, Cttnbp2nl, Ears2, Nr2c2ap, Chid1, Foxk2, Rpl41, Zwilch, Epo, Mtmr14, Itgb5, Txn1, Zfp280d, Nasp, Hspbap1, Oxsr1, Ing1,
Ankrd13c, Slc22a4, Zkscan1, Dtymk, Cep350, Ppp2r5a, Ino80d, Slc30a1, Coq3, Dnttip1, Kdm7a, Dph5, Arid2, Xpo1, Zfp655, Skap2, Rif1, Gm26965, Sack1h, Rpl10a, Rps11, Hells, Mtres1, Washc2, Dynlrb2,
Mad1l1, Mapk8ip3, Ankrd40, Capza1, Srrt, Gatd3a, Gnl2, Rce1, Gstcd, Mrpl21, Pard3, Prdx5, Rps6ka2, Psma6, Ralgps2, Pycr2, Lsm8, Abi2, Focad, Btg3, Myrf, Rtkn2, Casp14, Atg101, Ndufa11,
Phtf1, Cherp, Mrm3, P2ry6, Mob4, Pten, Arid4a, Washc3, Ccdc59, Pcyt1a, Tmem266, Tmem11, Cnep1r1, Anapc2, Dlgap4, 9530068E07Rik, Smchd1, Sephs1, Gm28047, Phlpp2, Ddost, Sez6l2, Edc4, Ighmbp2, Rwdd2b,
Ccdc47, Maf1, Cenpv, Ctdsp1, Tmem268, Fahd2a, Brox, Dram1, Snx25, Atp6v1f, Clptm1, Tm2d1, Spata17, Prim2, Eif1, Fam76b, Zkscan2, F3, Chmp2a, Zfp989, Traip, Abhd16a, R3hcc1, Lsg1, Rbbp5,
Arhgef16, Gchfr, Tep1, Vps16, Ptrh2, Ndufb8, Srsf2, Slc39a13, Slc35a3, Nek1, Trappc8, Rab11b, Dhx32, Meiosin, Mei4, Fam50a, Hbp1, Acvr2a, Cbx6, Ctbp1, Frmd5, Atp1b1, Mybbp1a, Dennd6b, Ccdc97,
Mta3, Acad11, Syn1, Nop53, Ptcd3, Papola, Mov10, Scfd2, Rab23, H2ac7, Abcf3, Pnpla7, Hap1, Lims1, Lrp8, Psmc3, Anp32a, Rps6, St13, Syne3, Hacd2, Nrg4, Psmd4, Pfkfb2, Prdm9,
Kcnk5, Zfp948, Zfp68, Lins1, Pih1d2, Ccar1, Aurka, Mapk14, Nid2, Rpl24, Polr2e, Slc6a9, Cdca3, Cdc16, Hagh, Mta1, Prex1, Cox16, Far1, Ptpn23, Txndc17, Calr3, Dpcd, Gins1, Trip4,
Srsf3, Phf8, Srsf10, Prnp, Atf5, Cbx2, Ralbp1, Skic8, Abcd3, Kdm5b, Slc30a3, Rbis, Tpst2, Ybx2, Crip1, Naa60, Cfap119, Adsl, Azin1, Psma8, Atpaf1, Dctd, Oplah, Xkr6, Morn1,
Etv3, Zfp882, Usp53, Tada3, Disp1, Dhx16, Prelid1, Frg1, Chpf, Mmachc, Mrps27, Tnfrsf22, Ttc19, Atad2b, Rbm33, Map1lc3b, Secisbp2, Fnta, Rer1, Fzr1, Nol9, Rpl35, Mesd, Snrpe, Hnrnpr,
Nfkb2, Zfp277, Ifitm1, Ism1, D5Ertd579e, Sirt3, Gigyf2, Appl2, Unc119b, Dstn, Gjb3, Mapk8ip2, Prkcg, Gatb, Poglut2, Sdhd, Fbxl14, Cep68, Tmem38a, Mtf2, Copa, Rnf113a1, Ddx42, Rhod, Prss42,
Nhlrc3, Tbccd1, Morf4l1, Cox17, Tmem169, Vps28, Kat7, Zfp592, Ctsa, Taf11, Dusp11, Nup153, Slc49a4, Stag1, Mrm2, Arpc4, Tsc22d4, Srpk2, Rdm1, Slc33a1, Lrrc57, Stau2, Slc5a3, Col4a2, Zfp90,
Tfb1m, Zc3hc1, Osbpl1a, Pfdn5, Bivm, Gxylt1, Prss50, Mfap1b, Atxn7l3, Tkt, Cstf3, Cdr2, Obsl1, Arrdc1, Cenpo, Mettl14, Wdr24, Fbxo24, Alg12, Ctsd, Zcchc17, Ankrd24, Tceanc2, Agtpbp1, Pikfyve,
Bdh1, Ube2g2, Zfyve16, R3hdm2, Gorasp1, Dcun1d4, Irf6, Gatc, Pgd, Cyb5d2, Zfp446, Comt, Sgsh, Tyw2, Cars2, Ccdc134, Atp5po, Snrpd1, Rragc, Paf1, Zfp747, Dda1, Tex19.1, Mpg, Arpc5l,
Fasn, Zfp35, 4933408J17Rik, Brcc3, Exo5, Fbxw11, Cc2d1b, Ap1m1, Rasef, Gemin6, Eif3h, U2surp, Baz2b, Wnk4, Mapk1ip1, Dtl, Mark2, Vdac2, Naa38, Lpcat4, Manbal, Rnf14, Nabp1, Lsm5, Helq,
Pbk, Phkg2, Begain, Yars2, Rab5a, Nusap1, Faap24, Gpr176, Ints7, Rbl2, Zfpl1, Washc1, Nupr1, Pir, Rnaseh2a, Nob1, Vps35, Luc7l, Zfas1, Cog7, Tfam, Akirin2, Pbld1, Ccdc171, Cycs,
Rnf11, Zfp593, Jpt1, Ndufb10, Hirip3, Borcs7, Nsun6, Bad, Exo1, Napb, Use1, Nagk, Zfp459, Snx21, Zer1, Pwwp3a, Ferry3, Snap47, Ubr7, Heca, Pfdn6, Uba2, Asb7, Dars2, Rbak,
Alkbh2, Ptbp2, Tcl1, Cert1, Serf2, Pxylp1, Dr1, Zcwpw1, Cyb5d1, Usp35, Nmbr, Mxd3, Snx10, Rps6ka5, Six5, Dnajc16, Specc1l, Agbl5, Mef2d, Castor1, Polr3a, Slc25a16, Gm7008, Mrpl14, Trappc6b,
Zcchc7, Cep104, Noc4l, Commd7, Trmo, Stard6, Rps15a, Mga, Paxx, Mxd4, Rrp36, 4930503L19Rik, Sptbn1, Lhpp, Tesmin, Polr3g, Slc26a2, Immp2l, Vps11, Lmnb2, Nit1, Srpra, Hp1bp3, Zswim8, Prpf6,
Atf6, Tmem217, Zfp865, Vgll4, Plaa, H2ac13, Cip2a, Zfp597, Mrpl48, Zfp28, Ccdc40, Kbtbd4, Ptch2, Psmg2, Gen1, Nfya, Ppp2r2d, Tars1, Rnf216, Tmem51, Inip, Jtb, F11r, Stard3nl, Rpl22l1,
Frat2, Tlcd2, Nek2, Bloc1s2, Vasp, Pip5k1b, Myo7a, Gdpd1, Xpc, Nt5c3, Ofd1, Rnf26, Virma, Rnf4, Ldb1, Chka, Cdk12, Bnip1, Rad52, Pmpcb, Rnf181, Prorp, Shroom2, Trmt10a, Cyb5r1,
Ik, Pex11g, Cul5, Gm10840, Filip1l, Gm27021, Rpl29, Txnrd1, Atp12a, Aacs, Cdc42bpb, Rnmt, Sec61g, Atl3, Cox7b, Mcc, Pold3, Adpgk, Wwox, Mllt1, Ppp6r1, Mrpl42, Mus81, Dennd4b, Rpl30,
Taf1a, Banf1, Rabl3, Polg2, Chga, Tmed2, Dnajc6, Mnt, Zfp1006, Zfp148, Wdhd1, Ppp1r10, Ppp3r1, Sdf4, Ccdc9, Slc22a21, Zfp706, Pank3, Hadha, Dnai2, Terb2, Tef, Tsr2, Tbk1, Cdt1,
Bckdhb, Chd6, Prim1, St6galnac2, Rrp12, Hdgf, Eif4enif1, Itgb1, Gmnn, Sult6b1, Ranbp1, Gnai3, Polg, Lamtor1, Prps1l3, Polr2d, Dynll2, Mtf1, Eef1b2, Erlin1, Larp7, Ddx56, Exosc9, Ccl25, Uqcc6,
Mmgt2, Rpl39l, Adhfe1, Mtco2, Eefsec, Pde4a, Arl5b, Calu, Sptb, Rab1a, Tufm, Gprasp1, Polr2k, Rala, Nfic, Vldlr, Spin1, Bltp3a, Nktr, Acbd3, Zfp619, Dhrs1, Ddrgk1, Gtf2i, Impdh2,
Slc5a6, Chd2, Thbs3, Tmem143, Cdk19, Elapor2, Aimp1, Pias1, Zc3h7a, Cdkal1, Mzf1, Rabggta, Zfp407, Ssna1, Fbxo30, Tspan5, Abl2, Prdm2, Mat2a, Mrpl15, Glul, H2ac22, Ewsr1, Faah, Mettl4,
Bcl7c, Gtf2b, 2310061I04Rik, Zfp41, Osbp2, Zcchc10, Rps15, Commd4, Psmc5, Srf, Mapre1, Ndufa6, Arfgef2, Phrf1, Polr1h, Rab2a, Epcam, C1qtnf2, Oxa1l, Bacc1, Smyd2, Mydgf, Cnpy2, Gosr2, Tjp2,
Edrf1, Ttc7, Fgfr2, Ctcf, Brwd1, Mycbp, Sec11c, Pdzd11, Nfkbil1, Ppp1r18, Naa20, Arfgef1, Cntd1, Gm20441, Gm10722, Cfap97, Mdn1, Prkd3, Rbm45, Deptor, Nifk, Ppp1r15b, Aars2, Zswim3, Tanc1,
Ect2, Txndc5, Chmp2b, Ankib1, Rnf38, Brme1, Ppia, Slmap, Zfp715, Zbtb49, Tm2d2, Knop1, Cenpf, Dennd2c, Comtd1, Celf1, Arfgap2, Pim3, Inpp5d, Serinc1, Csnk1g1, Tcta, Emc7, Pum2, Nr2c2,
Nudt19, Peds1, Zfp57, Heatr6, Setd6, Osbpl9, Zmiz2, Rhebl1, Eftud2, Sephs2, Sap30l, Hexd, Supt16, Lars2, Frs3, Enox2, Lss, Akr1a1, Tor1aip1, Wrap53, Eloc, Adgre5, Wdr1, Krit1, L2hgdh,
Snu13, Net1, Zfp839, AU040320, Trim41, Slc12a9, Pcbp4, Zbtb6, Fpgs, Tmem198, Uba5, Tcerg1, Rnps1, Trmt10c, Slirp, Dgke, Kdg4, Aasdhppt, Ribc1, Teddm2, Mmaa, Neil2, Ficd, Pdxk, Usp48,
Golga2, Pctp, Dysf, Ttpal, Cyp2ab1, Ttc4, Birc2, Gm21992, Appl1, Egln2, Kmt2d, Rps19bp1, Tardbp, Ecd, Polr1g, Ddx54, Als2cl, Ankrd46, Map3k4, Taf1c, Ca2, Lin28a, Gm20715, Rpl5, Smpd4,
Gm28778, Gm11168, Rps20, Fam162a, Fam171b, Rhoa, Cdk4, Gtf3c4, Ltv1, Narf, Hadhb, Mtfr1l, Mapk1, Rab35, Eif3l, Gm28539, Trmt61a, Smim29, Numb, Tmem42, Cad, Arhgdia, Tnfsf13, D3Ertd751e, Ss18l2,
Gpn3, Dyrk3, Hepacam2, Pias2, Triobp, Cox6b2, Cuedc1, Exosc4, Akap8, Hykk, Prpf38b, Fkbp9, Pafah1b1, Snx32, Bet1, Tefm, Csnk2a1, A730071L15Rik, Actn3, Yme1l1, Mrpl54, Polr1c, Phkb, Ctnnd1, Ube2e3,
Rnft2, Nme1, Eaf1, Taldo1, Slc12a4, Lyar, Uckl1, Nol6, Mbnl1, Sh3bp5l, Smarcb1, Oxld1, Cirsr, Fbxw8, Luc7l3, Atg9a, Tbck, Mfsd11, Ttc7b, Med22, Bud13, Mrpl3, Cand1, Pigw, Anks1,
Myo1h, Atl2, Slc30a7, Pdlim5, Ppan, Rpl6, Eif3i, Slc22a14, Igfbp2, Dyrk1a, Med20, Rab34, Ece2, Dbr1, Osbpl7, Chd3, Snx1, Nsmce3, Zkscan8, Rps6kb1, Rnf32, Slc7a5, Kif20b, Cpm, Chek2,
Alad, Cwc25, Nol12, Tm9sf2, Selenof, Mfap1a, Gm28051, Tmem216, Ndfip1, Dync1i2, Abo, Gpatch8, Imp4, Aspm, Rbm22, Creld1, Rab14, Pimreg, Mphosph8, Psen1, Phf20, Def8, Eef1a1, Rpl21, Rnf40,
Poli, Birc3, Arl1, Serpini1, Polr1f, Esf1, Ostc, Suz12, Hist1h2ap, Gtf2h2, Zfp787, Afg3l1, Cd55, Rmnd5a, Hps5, Zmat2, Abl1, Lig1, Vwa8, Nphp4, Prss36, Slc36a1, Abca16, Sec16a, Stat3,
Pigb, Cep120, Psma2, Tcf4, Ascc2, Ralgapa2, Trmt1l, Spef1, Flad1, Mrpl57, Gid8, Rrp1b, Clp1, Tmed3, Hdhd5, Prmt5, Vezt, Zfp940, Zscan12, Wtap, Topaz1, Klhl35, Tia1, Slc25a51, Ybx1,
Selenoi, Rwdd4a, Rnf43, Mfhas1, Polr3d, Ak8, Arf4, Orc3, Slc9a8, Paox, Slc25a40, Nup107, Metap1, Gabarap, Polr2m, Gm10549, Plin2, Pde4dip, Anapc10, Cep89, Eif2b3, Rgs9bp, Hilpda, Ptrhd1, Rrp1,
Fra10ac1, Sfr1, Riox2, Eif4a1, Det1, Uri1, Map2k6, Tbp, Alyref, Tmbim4, Mapda, Gpank1, Coq6, Chac2, Slc7a6, Tmem33, Tmed4, Elac2, BC049762, Dhdh, Amdhd2, Mtln, Eif1b, Serinc4, Ier5l,
Camk2b, Nedd1, Zfp87, Slc39a11, Arhgef7, Chpt1, Psmc2, Pnrc2, Nfkbiz, Coq8a, Gpam, Krt33a, Atf7ip, Acacb, Rdh13, Acyp1, Mkks, Aldoa, Gcsh, Hmg20a, Zcchc4, Pex3, Thrap3, Nom1, Fbl,
Nedd4, Gstp1, Nr1d1, Cdc25b, Kctd9, Agpat5, Cdc123, Dhx9, Ubald1, Tmprss12, Ap3d1, Med4, Cep170, Timm10b, Bltp1, Vapa, Lrrc42, Lrriq4, Lif, Cebpg, Fam13b, Mbip, Tmem223, Tpm1, Casp3,
Ddx55, Calcoco1, Zfc3h1, Eif2s2, Avpi1, Mier2, Cttn, Ddx24, Cog4, Rpl39, Apbb2, Tpk1, Hsd17b8, Zfp426, Fam161b, Sub1, Zfp251, Zfp696, Ccng2, Tmf1, Slx4, Nuak1, Cyth2, Ttll4, Rpn2,
Krr1, Snrpc, Eef2k, Tipin, Troap, Map2k7, Dusp14, Mt1, Yae1d1, Tmem60, Gtf3c6, Ggt1, Rab12, Tfb2m, Adprh, Mrpl51, Cct3, Mmp2, Cox20, Rpn1, Tmem150a, Wdr41, Itpka, Gan, Ubtd2,
Zfp622, Tmem79, Mtfr2, Med27, Hira, Ankrd17, Neil3, Slc22a5, Bptf, Ppp4c, Sack1g, Stub1, Scarb2, Dok2, Dis3l2, Wasf1, Trpm8, Kif1b, Cep63, Cdadc1, Atg7, Tubgcp6, Pdcd2l, Sar1b, Pcna,
Trib3, Tmem128, Cpd, Trp53inp2, Taf4, Pttg1ip, Bcl2l13, Celf5, Rpl7a, Cep44, Crls1, Gm10762, Ssc4d, Gmeb2, Cdk13, Pex10, Ptgr2, Deaf1, Mad2l2, Usp28, Eif4h, Dnph1, Gucy1a2, Ttc27, Rnaseh2c,
Hspb1, Gle1, 4933424G06Rik, Dek, Ywhah, Pank1, Fhl4, Tmem203, Atp5f1c, Cdan1, Pinx1, Naf1, Socs2, Pnrc1, Chordc1, Vps25, Lrrc56, Nrdc, Pgam1, Ano1, Nptn, Smad2, Klf16, Cep19, Faxc,
Mettl13, Etfrf1, Ptcd1, Bap1, Set, Itfg2, Sf3b4, Sppl3, Psmb6, Msi2, Tada1, Gtf3c3, Cebpzos, Phlda1, Pex7, Tmem123, Cdk9, Gm20517, Smad6, Ppp1r3d, Nsrp1, Mitd1, Cers5, Lnpep, Ddb1,
Lmtk2, Selenos, Tmeff1, Sgo1, Hikeshi, Srsf1, Rnf157, Rpl23a, Amhr2, Zfp827, Raver1, Cfap206, Rpl19, Rnf13, Kat2a, Tmem198b, Drc3, Ache, Pgrmc2, Ttll11, Yrdc, Usp16, Nudt17, Stoml2, Stx5a,
Nup133, Pgbd5, Sdhc, Trap1, Hoxa4, Pak1ip1, Cdc40, Jak3, Pcyox1l, Daxx, Fem1b, Rps27a, Hyou1, Asphd2, Cept1, Plscr1, Zfp202, Stx17, Ssr1, Gapvd1, Rexo2, Cdca5, Bfsp1, Mfap3, Msmo1,
Rubcn, Pdk4, Exoc1, Nat10, Cdk11b, Cd2ap, Neurl1a, Plec, Ube2d1, Tpp2, Ralgapb, Mcm10, Donson, Tekt1, Toe1, Kif2c, Ccdc157, Zgrf1, Dhx29, Sumf1, 4930558K02Rik, Prmt7, Map7, Zbtb48, Fam133b,
Paxip1, Iqgap3, Kiaa0895, Mterf4, Ndufab1, Tsacc, Rad54l, Mief1, Cox5a, Kazald1, Rmp64, Ormdl1, Dpp3, Aasdh, Zfp280b, Wdr11, Dus2, Slc25a17, Slc50a1, Cibar1, Ung, Med13l, Clspn, Api5, Eme2,
Cd1d1, G3bp1, Gnl3l, Eif3e, Gtpbp4, Chaf1a, Prodh, Siah1b, Rpf2, Got1, Gba2, Parp11, Klhl20, Epg5, Bicd1, Stk36, Mrps18b, Marchf2, Ndufa2, Chaf1b, Elp5, Tpi1, Rbl1, Fank1, Prpf3,
Abcc10, Rev3l, Glra1, Traf7, Pcnx3, Gk5, Swi5, Psph, Fads2, Uqcrfs1, Scaf8, Ocln, Cdpf1, Hnrnpa3, Dffb, 2610318N02Rik, Cpsf6, Slc25a39, Ube2l3, Cpsf7, Smyd5, Sgpp2, Plekhm3, Tubd1, Dnaaf10,
Micu2, Zfp143, Pcmt1, Psmd11, Zfp36l2, Nsmce2, Prkab1, Xkr5, Foxred1, Pi4ka, Polr3f, Sycp3, Top1, Rab1b, Nudt6, Smarce1, Hint2, Foxn2, Chrac1, Tmem208, Adrb2, Kmt2a, Slc25a10, Prxl2a, Ssr2,
Prpsap2, Alkbh4, Nucks1, Slc30a5, Wdfy1, Elavl1, Alg11, Ak6, Prkar2a, Emd, Ap2b1, Stam2, Aimp2, Xrcc5, Upp2, Cetn4, Ing5, Uba6, Uap1, Hipk1, Smurf2, Prepl, Atp5mc3, Zfp760, Eif3a,
Maip1, Camkmt, Ptpn21, Dbndd2, Mns1, Msh4, Scn9a, Zdhhc3, Yy1, Cyp4f17, Ets2, Lamtor5, Ctbp2, Zfand2a, Crk, Nop9, Gosr1, Tzmp1, Tgfbrap1, Usp8, Senp3, Tmem230, Pno1, Rpl22, Snrnp35,
Mrpl20, Zfp553, Fndc3a, Vopp1, Reep6, 1810024B03Rik, Ywhae, Icam1, Slc16a1, Nup155, Tmem214, Rassf3, Bag5, Haus2, Stradb, Adcy3, Wdr25, Myl12a, Rcor1, Ano6, Itpa, Pnkd, Rfc4, Prorsd1, Sec22c,
Gpr180, Cnot8, Cyrib, Gnl1, Cdk20, Rmc1, Fbxw5, Ngdn, B3gnt2, Apex2, Slc10a7, Tbc1d10a, Stx16, Tex10, Ints6, Polr1e, Adprs, Rps16, Smad5, Arrdc3, Atp6v1d, Erp29, Degs1, Tcp1, Lrp6,
Mrpl9, D2hgdh, Erp44, Pogk, Znhit3, G430095P16Rik, Mks1, Rbck1, Zfp318, Wipf2, Rrp8, Btbd9, Rab24, Eif3d, Stkld1, Dtnb, Igsf9b, Rpl7l1, Ccdc174, Gm10715, Rasal2, Smad7, Zfp770, Slc25a23, Emc6,
Ptma, Plekhm1, 4933406P04Rik, Znhit1, Mdh2, Spred2, Jmjd8, Pdcd2, Cpq, Negr1, Nrp2, Diaph3, Hnrnpdl, Ino80, Srcap, Tmed10, Akap12, Plin3, Mapk8, Gm9903, Fbxo8, Idh3a, Ptges3l, Pcgf6, Stk38,
Med26, Ndufa12, Ikbip, Phf5a, Casc3, Fan1, Ruvbl1, Vps52, Drg2, Aptx, Surf6, Ifnar1, Nkapd1, Klf7, Romo1, Kif1c, Nudt9, Gtf2ird2, Ylpm1, Ndfip2, Dock7, Pik3c3, Cyp20a1, Cracd, Phf13,
Nf2, Tubg1, Trim44, Lsm7, Nt5m, Poldip3, Stard4, Xpa, Krcc1, Xntrpc, Stt3b, Cry1, Scg5, Ammecr1l, Yy2, Rnf6, H1f10, Prr14, Tssk3, Nr2f6, Tmem70, Llgl1, Cse1l, Mepce, Utp25,
Hrh2, Map3k1, Mars1, Tmem237, Smurf1, Wdr59, Suclg1, Ythdf1, Arf1, Spns1, Glb1l, Ube2i, Btbd19, Lyrm7, Med28, Rnd2, Myo19, Erc1, Arhgef1, Pprc1, Bckdha, Sdhaf2, Rprd2, Nucleolin, Vps37b,
B230217C12Rik, A430033K04Rik, Ube2m, Ttc9c, H2ac11, Ccdc34, Gabra4, Bola3, Slc41a1, Macrod1, Slc25a32, Sfi1, Vpreb1a, Fto, Zdhhc5, Cfap20, Ndufs7, Guf1, Carf, Nop10, Micos13, Rida, Stxbp4, Pdcl, Sclt1,
Zwint, Arhgap4, Mael, Akt2, Trmt112, Nkapl, Gpn2, Acot2, Fubp1, Kremen1, Fancf, Senp6, Kbtbd3, Ncaph, Eif4e, Frs2, Pmm2, Mief2, Lrrc59, Minpp1, Pcmtd1, Osgep, Hace1, Washc4, Retreg3,
Dctn1, Zap70, Oscp1, Slc1a4, Kcnt1, Ufm1, Crem, Sltm, Cdca7, Trappc1, Kcnab2, Cobl, Mbnl3, Bop1, Rassf7, Scamp4, Pop4, Man2b2, Ndufb2, Saxo2, Mien1, Pgk1, Csrnp2, Fkbp1a, Hsd17b11,
Iars1, Sesn1, Usp15, Trappc4, Rint1, Rrp9, Snx15, Otulin, Atg13, Gmcl1, Uvssa, Emc1, Uqcrc2, Chchd1, Mettl23, Pabpc1, Ddx3x, Mrpl44, Rarg, Mrpl24, Pex12, Mrpl47, Snx18, Erfe, Zscan22,
Zfp687, Tmie, Tyw3, Stx11, Irf2bp2, Nr2c1, Ublcp1, Pbld2, Pms2, Npepl1, Zfp65, Mib1, Tmem116, Slc38a12, Ndufs1, B4galnt4, Hspb9, Bbs10, Pcgf2, Eif4a3, Inpp5f, Aamdc, Zfp81, Pigl, Sun2,
Dhdds, Nsa2, Inhbe, Nrbp1, Ankfy1, Tomm70a, Cbs, Ccdc127, Suv39h2, Tmem135, Sox21, Trim28, Zfp367, Prkag1, Prrg4, Rnf149, Dnajc11, Add3, Chchd5, Cmc2, Sos1, Hacl2, Tnpo1, Ldha, Mcmbp,
Kank2, Wdr45b, Gm10717, Tbc1d14, Taok2, Zng1, Bcas2, Akap11, Pop5, Ppdpf, Cnpy3, Dgat2, Anapc15, Usp37, Cep76, Rnpc3, Vars2, Vps37a, Tmem59, Gm5447, Klf10, Kansl2, Dll3, Hus1, Kif18b
